Organism: Arabidopsis thaliana
Source: AGRIS AtRegNet (part 4 of 4)

DAP-seq targets, PMID 27203113, continued:
AVP1, AXL, AXR1, AXR4, AXS1, AXS2, AZI1, B ALPHA, B120, B160, BAC2, BAG2, BAM1, BAM2, BAM3, BAN, BAP2, BARS1, BAS, BAS1, BAT1, BBC1, BBD1, BBX12, BBX13,
BBX16, BBX17, BBX18, BBX19, BBX21, BBX29, BBX30, BBX31, BBX8, BCA3, BCA6, BCAT4, BCAT7, BCCP2, BCE2, BCP1, BEE1, BEE2, BEE3, BEH1, BEH3, BEL1, BEL10, BES1, BETA-OHASE 2,
BETA-VPE, BG5, BGAL1, BGAL10, BGAL12, BGAL17, BGAL2, BGAL3, BGAL8, BGAL9, BGLU15, BGLU16, BGLU17, BGLU28, BGLU31, BGLU32, BGLU40, BGLU41, BGLU46, BGLU6, BGLU7, BG_PPAP, bHLH104, bHLH121, BHLH92,
BI1, BIG, BIK1, BIM1, BIP1, BIP2, BKI1, BLH1, BLH11, BLH2, BLH3, BLH4, BLH5, BLH6, BLI, BLT, BME3, BOB1, BON1, BON2, BON3, BOP1, BOP2, BPA1, BPC3,
BPEp, BPM3, BPS2, BR6OX2, BRC1, BRCC36B, BRD4, BRG1, BRG2, BRG3, BRH1, BRI1, BRK1, BRL1, BRL2, BRL3, BRS1, BRX, BRXL1, BRXL4, BSK5, BSK6, BSL2, BT1, BT2,
BTI2, BTR1L, BTS, BUBR1, bZIP16, bZIP19, bZIP2, BZIP25, BZIP27, bZIP3, bZIP4, bZIP42, bZIP43, bZIP44, bZIP5, BZIP53, bZIP58, BZIP60, bZIP7, BZIP9, BZO1, BZS1, C/VIF1, C4H, CA1,
CA2, CAB2, CAF1, CALS1, CalS7, CAM1, CAM4, CAM5, CAM8, CAND1, Cand7, CAP1, CARA, CARB, CASP, CASP3, CASP5, CAT2, CAT4, CAX3, CAX4, CB5-B, CB5-C, CB5-D, CBF2,
CBF4, CBL, CBL2, CBR, CBSX6, CCB1, CCB3, CCD7, CcdA, CCH, CCP1, CCP2, CCR1, CCT, CDC20.4, cdc2cAt, CDC48B, CDC5, CDF1, CDF2, CDF3, CDKC;1, CDKD1;1, CDPK19, CDPK6,
CDPK9, CDS4, CDS5, CDSP32, CDT1, CDT1A, CDT1B, CEL2, CEL3, CEN2, CER10, CER3, CER7, CERK1, CESA2, CESA5, CESA6, CFIM-25, CGL1, CGLD27, CH1, CHI, CHIA, CHL-CPN10, ChlAKR,
CHLI1, CHR17, CHR34, CHR38, CHR4, CHR40, CHX11, CHX18, CHX20, CHX27, chx28, CHX3, CHX9, CIA2, CIB1, CIB22, CIB5, cICDH, CID12, CID3, CID4, CID9, CIL, CIP1, CIP111,
CIP8, CIPK1, CIPK12, CIPK15, CIPK21, CIPK23, CIPK25, CIPK3, CIPK4, CIPK7, CJD1, CKA1, CKI1, CKL2, ckl3, CKL6, CKS, CKX1, CKX3, CKX5, CKX6, CKX7, CLA1, CLC-A, CLC-C,
CLC-D, CLE11, CLE16, CLE18, CLE19, CLE2, CLE22, CLE25, CLE26, CLE4, CLE41, CLE42, CLE43, CLE44, CLE45, CLE5, CLE6, CLE7, CLE8, CLE9, CLH2, CLL1, CLL2, CLO4, CLP2,
CLPB3, CLPB4, CLPR1, CLT1, CLT3, CLUB, CM1, CML11, CMPG1, CMT1, CMT2, CNBT1, CNGC11, CNGC14, CNGC15, CNGC18, CNGC5, CNGC8, CNX1, CO, COAD, COI1, COL1, COL2, COL5,
COL9, COP1, COP9, COPT4, COPT6, CORI3, COX15, CP1, CPA, CPD, CPI1, CPK13, CPK18, CPK2, CPK21, CPK24, CPK25, CPK29, CPK30, CPK34, CPK5, CPK7, CPL3, Cpn60beta2, CPSF30,
CPUORF7, CRA1, CRF1, CRF11, CRF12, CRF2, CRF3, CRF4, CRF7, CRK1, CRK14, CRK2, CRK3, CRK32, CRK38, CRK4, CRK7, CRLK2, CRN, CRR2, CRR42, CRT3, CRU3, CRY2, CSD1,
CSD2, CSDP1, CSI1, CSLA02, CSLA10, CSLA11, CSLB06, CSLC5, CSLD2, CSLD5, CSN5A, CSN6B, CSP3, CSR1, CSTF64, CSTF77, CSY5, CTEXP, CUC1, CUC2, CUC3, CUL2, CVL1, CVP2, CW7,
CW9, CWINV2, CXE12, CYC1BAT, CYCA1;1, CYCA1;2, CYCA2;3, CYCA2;4, CYCA3;4, CYCB1;3, CYCB1;4, CYCB2;2, CYCB3;1, CYCD1;1, CYCD3;1, CYCD3;2, CYCD3;3, CYCD4;1, CYCD6;1, CYCP3;2, CYCP4;1, CYCT1;1, CYCT1;4, CYP38, CYP5,
CYP51G1, CYP702A8, CYP705A12, CYP705A24, CYP705A25, CYP705A5, CYP705A8, CYP705A9, CYP706A4, CYP707A3, CYP708A2, CYP709B1, CYP714A2, CYP715A1, CYP716A1, CYP718, CYP71A13, CYP71A25, CYP71A27, CYP71B18, CYP71B19, CYP71B20, CYP71B21, CYP71B27, CYP71B30P,
CYP71B36, CYP71B7, CYP71B8, CYP722A1, CYP724A1, CYP72A8, CYP72C1, CYP735A2, CYP76C3, CYP76C5, CYP77B1, CYP78A5, CYP78A8, CYP78A9, CYP79A3P, CYP79C2, CYP81D1, CYP81D11, CYP81D4, CYP81D5, CYP84A4, CYP86A2, CYP86A4, CYP86A7, CYP86C2,
CYP87A2, CYP89A2, CYP90D1, CYP91A2, CYP94D1, CYP94D2, CYP97A3, CYP97B3, CYP98A9, CYS1, CYSD2, CYTC-2, CZF1, D27, D6PK, DA1, DAC, DAD1, DAD2, DAG1, DAR2, DAR3, DAR6, DAR7, DAYSLEEPER,
DAZ1, DBE1, DBP1, DCL1, DCL3, DCL4, DCP5-L, DDI1, DECOY, DEG14, DEG15, DEG2, DEG8, DEL1, DEL2, DELTA-TIP, DER1, DFB, DFD, DFL1, DGAT2, DGAT3, DGK2, DGK4, DGK5,
DGK6, DGK7, DGL, DGR1, DHDPS1, DI21, DIC2, DIN11, DIN2, DIR1, DIR6, DJ1A, DJ1F, DL1C, DL1E, DL3, DME, DML1, DML3, DMR6, DMS11, DOF2, DOF2.4, DOGT1, DOT2,
DOT5, DPA, DPA4, DPB, DPBF2, DPL1, DPMS3, DRD1, DREB26, DREB2A, DREB2B, DRIP2, DRM2, DRNL, DRP3A, DRP5A, DRT102, DSEL, DSI-1VOC, DSK2, DTA4, DUF4, DUF6, DUF8, DUF9,
DWA3, DWF1, DXPS1, DXPS3, DXR, E1 ALPHA, E13L3, E2F3, EB1a, EB1B, EBP, EBS3, EC1.4, ECA1, ECA3, ECB2, ECH2, ECHIA, ECS1, ECT11, ECT8, ECT9, EDA11, EDA12, EDA14,
EDA16, EDA21, EDA24, EDA25, EDA3, EDA31, EDA32, EDA34, EDA40, EDA5, EDL1, EDR1, EDR2, EDS16, EDS5, eEF-1Bb1, EEL, EFE, EFS, EGL3, EHB1, EHD1, EICBP.B, EIF4A-2, EIF4A1,
eIF6A, eIF6B, EIL3, EIN3, EIN4, ELF4-L2, ELO3, EMB1030, emb1067, EMB1080, emb1129, emb1138, emb1187, EMB1241, EMB1444, EMB1467, emb1579, emb1692, emb1974, emb1997, EMB2107, EMB2279, EMB2369, emb2458, EMB25,
EMB2656, EMB2719, EMB2729, emb2734, emb2735, emb2742, emb2746, EMB2752, EMB2753, EMB2756, EMB2761, EMB2763, EMB2785, EMB2794, EMB3006, EMB3011, EMB3105, EMB3113, EMB3120, EMB3144, EMB3147, EME1A, EME1B, EMF1, ENDO4,
ENDO5, ENGase85A, ENODL14, ENODL15, ENODL16, ENODL21, ENODL4, ENODL9, ENT6, EOL2, EP1, EPC1, EPF1, EPS1, ER, ERA1, ERCC1, ERD10, ERD15, ERD2, ERD4, ERD5, ERD6, ERD7, ERDL6,
ERF-1, ERF104, ERF12, ERF38, ERF73, ERG28, ERL1, ERL2, ERO2, ESC, ESD4, ESE1, ESE3, ESL1, ESP, ESP1, ESR1, ETR2, ETT, EXL2, EXL4, EXL5, EXL7, EXO, EXO70A1,
EXO70F1, EXO70H4, EXO70H5, EXO70H7, EXO84B, EXPA1, EXPA10, EXPA13, EXPA14, EXPA15, EXPA17, EXPA19, EXPA4, EXPA6, EXPA9, EXPB2, EXPB3, EXT13, EXT3, EYE, F8H, FAB1C, FAB1D, FAC1, FACT,
FAD2, FAD3, FAF1, FAF2, FAF3, FAF4, FAH1, FANCM, FAO3, FAP1, FAP2, FAR5, FAS1, FAS2, FATB, FBA4, FBH2, FBP7, FBR12, FBS1, FBS4, FBW2, FD3, FDH, FEI1,
FER1, FES1, Fes1A, Fes1C, Fh5, FH6, FH8, FHL, FHY3, FIB2, FIB4, FIO1, FIP37, FKBP13, FKD1, FKF1, FLA1, FLA13, FLA14, FLA17, FLA18, FLA5, FLK, FLP, FLS1,
FLS3, FLS6, FLU, FMA, FMO, FMO GS-OX4, FMO GS-OX5, FNR2, FOA1, FOLB2, FOLB3, FOLK, FP3, FQR1, FRA8, FRB1, FRD3, FRK1, FRO1, FRO8, FRS10, FRS11, FRS12, FRS3, FRS4,
FRU, FRUCT5, FT, FTA, FTIP1, ftsh7, FTSZ2-2, FU, FUG1, FUM2, FUR1, FUS3, FUT11, FUT2, FZR2, G18E, G3Pp5, G6PD1, G6PD2, G6PD6, GA1, GA20OX1, GA20OX3, GA2OX2, GA2OX4,
GA2OX7, GA3OX1, GA3OX2, GAD3, GAD4, GAE1, GAE4, GAE5, GAE6, GAF1, GAI, GalAK, GALS1, GALS2, GALS3, GALT1, GAPA-2, GAS41, GASA1, GASA3, GASA4, GASA6, GATA1, GATA11, GATA12,
GATA13, GATA14, GATA15, GATA19, GATA20, GATA23, GATA27, GATA3, GATA4, GATA5, GATA6, GATA7, GATL10, GATL3, GATL5, GATL7, GAUT1, GAUT11, GAUT2, GBF2, GBF6, GBSS1, GC1, GC4, GC5,
GCH, GDAP1, GDCH, GDPD3, GDU4, GDU6, GFAT, GGP3, GGPS6, GGR, GGT1, GH3.9, GH9B1, GH9B18, GH9B6, GH9B8, GH9C2, GH9C3, GHS1, GID1A, GID1B, GID1C, GIL1, GILT, GIS,
GL2, GL3, GLC, GlcNAc1pUT2, GLIP7, GLR1.1, GLR1.3, GLR2.1, GLR2.2, GLR2.6, GLR2.7, GLR2.9, GLR3.5, GLR3.6, GLTP2, GLTP3, GLU1, GLU2, GLUR2, GLX1, GLX2-1, GLYI7, GMII, GNA1, GONST1,
GONST3, GONST4, GORK, GOS12, GP ALPHA 1, GPAT1, GPAT3, GPAT5, GPAT6, GPDHp, GPK1, GPP1, GPT1, GPX2, GR-RBP1, GR-RBP3, GR1, GRF1, GRF11, GRF2, GRF3, GRF4, GRF5, GRF6, GRF8,
GRI, GRP16, GRP17, GRP3S, GRV2, GRX480, GRXC1, GRXS13, GS2, GSA2, GSH1, GSH2, GSL03, GSL04, GSL1, GSL10, GSL11, GSL12, GSNAP, GSO1, GSR2, GSTF10, GSTF11, GSTF3, GSTF7,
GSTL3, GSTT2, GSTU10, GSTU11, GSTU12, GSTU20, GSTU22, GSTU25, GSTU26, GSTU27, GSTU3, GSTU4, GSTU9, GT18, GT2, GT72B1, GTA2, GTB1, GTE6, GTG2, GTL1, GTR1, GTR2, GulLO2, GulLO3,
GulLO7, GUS1, GUS3, GUT1, GXM3, GYRA, GYRB2, H2AXA, HA1, HA11, HA2, HA3, HA6, HA8, HAB1, HAC4, HAC5, HAE, HAF01, HAG2, HAI1, HAI3, HAK5, HAM1, HAM4,
HAP8, Haspin, HAT1, HAT2, HAT22, HAT9, HB-1, HB-2, HB-3, HB-7, HB-8, HB1, HB16, HB17, HB2, HB21, HB22, HB23, HB27, HB31, HB32, HB33, HB4, HB40, HB5,
HB51, HB53, HB6, HCA2, HCF106, HCF136, HCF164, HCF208, HCF243, HCHIB, HCS1, HCT, HDA6, HDA9, HDG1, HDG11, HDG12, HDG4, HDH, HDS, HEB1, HEC2, HEI10, HEMG2, HEXO3,
HGL1, HHP3, HINT 2, HIPP20, HIPP21, HIPP25, HIPP27, HIR2, HIS4, HISN6B, HIT3, HK1, HK2, HK5, HKL1, HKT1, HL, HLL, HLS1, HMA1, HMA2, HMA4, HMG1, HMG2, HMGB1,
HMGB3, HMGB5, HMGB6, HMGS, HMT-1, HO2, HOL1, Hop1, HOS15, HP6, HPT1, HRS1, HSF1, HSFA6B, HSFA7A, HSFB3, HSI2, HSL1, HSP1, HSP17.6II, HSP18.2, HSP70, HST, HTA6, HUA2,
HUB1, HVA22A, HVA22D, HVA22E, HVA22F, HWI1, HXK1, HXK3, HYP1, IAA13, IAA14, IAA15, IAA16, IAA18, IAA28, IAA32, IAA9, IAGLU, IAR4, IBR3, IBR5, ICDH, ICK1, ICK5, ICL,
ICR1, ICS2, IDD1, IDD11, IDD12, IDD14, IDD16, IDD2, IDD5, IDD7, IDH-IV, IDH-VI, IDL1, IDL4, IDL5, IDN2, IGMT2, IGMT5, ILA, ILL3, ILL6, ILP1, ILR1, ILR2, IMB1,
IMK2, IMPA-4, IMPA-5, IMPA-6, iPGAM1, IPK1, IPK2a, IPK2BETA, IPMI2, IPS1, IPT1, IPT2, IPT7, IPT9, IQD1, IQD12, IQD13, IQD14, iqd15, iqd21, IQD22, IQD24, IQD25, IQD28, IQD29,
IQD3, IQD30, iqd32, iqd33, Iqd4, IQD5, IQD6, IREG1, IRX1, IRX14, IRX14-L, IRX15-L, ISU1, ITN1, ITPK4, J8, JAG, JAL23, JAL34, JAZ11, JKD, JMJ18, JMT, JOSL, JR1,
JRG21, KAC2, KAN, KAN2, KAN3, KAS III, KAT1, KCO2, KCR1, KCS10, KCS13, KCS19, KCS21, KCS5, KCS8, KEA1, KEA2, KIN10, KINESIN-13A, KING1, KIPK, KLCR2, KLCR3, KMS1, KMS2,
KNAT2, KNAT4, KNAT6, KNAT7, KNU, KOB1, KRP2, KRP6, KT1, KTF1, KUF1, KUOX1, KUP11, KUP3, KUP5, KUP6, KUP9, La2, LAC1, LAC10, LAC12, LAC17, LAC7, LAC8, LACS1,
LACS3, LACS6, LACS9, LAG13, LARP6a, LAS, LATE, LAX1, LAX3, LBA1, LBD11, LBD15, LBD35, LBD38, LBD39, LBD4, LBO1, LCL1, LCR, LCR12, LCR13, LCR15, LCR16, LCR17, LCR19,
LCR23, LCR29, LCR3, LCR30, LCR31, LCR35, LCR39, LCR41, LCR43, LCR44, LCR47, LCR48, LCR5, LCR50, LCR57, LCR60, LCR62, LCR67, LCR7, LCR85, LD, LEC2, LECRKA4.2, LEP, LEW1,
LEW3, LFR, LGO, LGT8, LHCA4, LHCB2.1, LHCB3, LHT1, LHT7, LHW, LHY, LigB, LIL3:1, LINC1, LINC2, LINC3, LOG1, LOG2, LOG3, LOG4, LOG5, LOG6, LOG7, LOJ, LOL2,
LON1, LON4, LOV1, LOX3, LOX4, LOX5, LP1, LPA2, LPAT2, LPAT5, LPD1, LPLAT2, LPP2, LPP3, LPP4, LPPbeta, LPPepsilon2, LpxB, LpxD2, LRB1, LRE, LRL1, LRL2, LRR XI-23, LRX3,
LSD1, LSH2, LSH5, LSM3B, LSU4, LTI78, LTL1, LTO1, LTP, LTP12, LTP6, LTPG2, LUG, LUL3, LUL4, LUP2, LURP1, LYK3, M17, MAC3A, MAF1, MAF3, MAG1, MAGO, MAK10,
MAKR1, MAKR2, MAKR3, MAKR5, MAM1, MAML-4, MAN1, MAN7, MAP2A, MAP65-5, MAP65-7, MAP70-1, MAP70-2, MAP70-5, MAPKKK15, MAPKKK17, MAPKKK5, MAPKKK6, MAPKKK7, MAPR3, MBD02, MBD1, MBD13, MBD4, MBD7,
MBD9, MBF1C, MC8, MC9, MCA1, MCM2, MCM5, MCM6, MCT1, MDP40, MED19A, MEE11, MEE13, MEE15, MEE21, MEE23, MEE27, MEE29, MEE3, MEE44, MEE47, MEE5, MEE55, MEE59, MEE62,
MEE66, MEE9, MEF20, MEF29, MEMB11, MENG, MES1, MES10, MES11, MES12, MES14, MES16, MES19, MES3, MES7, MET1, MFDX1, MGH3, MGL, MGP, MGP2, MGT3, MGT5, MGT7, MIA40,
MIF2, MINE1, MIOX5, MIR156c, MIR156e, MIR157a, MIR158b, MIR159a, MIR159b, MIR160a, MIR160b, MIR160c, MIR164b, MIR164c, MIR165b, MIR166a, MIR166b, MIR166c, MIR166d, MIR166e, MIR166f, MIR166g, MIR167a, MIR167c, MIR168a,
MIR168b, MIR172a, MIR172b, MIR172c, MIR172e, MIR173, MIR319a, MIR319b, MIR319c, MIR390b, MIR393a, MIR393b, MIR394a, MIR395e, MIR396b, MIR397a, MIR399a, MIR399c, MIR402, MIR405a, MIR405d, MIR407, MIR416, MIR417, MIR418,
MIR447a, MIR447b, MIR778, MIR781a, MIR822, MIR824, MIR825, MIR831, MIR834, MIR842, MIR849, MIR851, MIR858a, MIR862, MIR863, MIR865, MIR866, MIR867, MIRO1, MIS12, MIZ1, MKK3, MKK4, MKP1, ML1,
ML2, ML5, MLH1, MLO10, MLO12, MLO13, MLO14, MLO2, MLO6, MLO7, MLO8, MLO9, MLP168, MLP328, MLP329, mMDH1, MMZ2, MMZ3, MNS2, MOB1-like, MOD1, MOR1, MOT1, MP, MPC,
MPI7, MPK1, MPK10, MPK14, MPK15, MPK18, MPK7, MPL1, MRE11, MRH2, MRH6, MRL1, MRLK, MRN1, MS3, MSBP1, mSFC1, MSH1, MSH4, MSL10, MSL5, MSL6, MSL9, MSP2, MSR1,
MSRB2, MSRB7, MSS1, MST1, MT2A, MT2B, MTACP-1, MTHFR2, mtHsc70-1, mtLPD2, MTM1, MTM2, MTO1, MTO2, MUB1, MUB2, MUB4, MUB6, MUS81, MVD1, MYA1, MYA2, MYB0, MYB104, MYB105,
MYB107, MYB108, MYB109, MYB111, MYB112, MYB113, MYB115, MYB116, MYB118, MYB119, MYB15, MYB16, MYB17, MYB21, MYB26, MYB27, MYB28, MYB3, MYB31, MYB33, MYB34, MYB3R-3, MYB40, MYB41, MYB43,
MYB48, MYB49, MYB4R1, MYB50, MYB51, MYB55, MYB58, MYB59, MYB6, MYB60, MYB61, MYB62, MYB64, MYB65, MYB66, MYB68, MYB7, MYB70, MYB73, MYB78, MYB80, MYB81, MYB84, MYB86, MYB87,
MYB9, MYB92, MYB96, MYB97, MYBC1, MYBL2, MYC2, MYC4, MYR1, MYR2, NAC001, NAC005, NAC007, NAC010, NAC012, NAC014, NAC028, NAC032, NAC036, NAC044, NAC046, NAC047, NAC050, NAC052, NAC069,
NAC070, NAC071, NAC074, NAC075, NAC077, NAC080, NAC083, NAC088, NAC090, NAC096, NAC097, NAC101, NAC105, NAC2, NAC3, NAC6, NADP-ME2, NADP-ME3, NAK, NAKR1, NAKR3, NAM, NANA, NAP, NAP1;3,
NAP5, NAPRT1, NAS4, NAT7, NAT8, NCBP, NCED3, NCED5, NCLPP7, NDB2, NdhL, NDL1, NDPK2, NDT1, NEK1, NEK3, NEK4, NEK5, Nek7, NERD, NET1A, NET1B, NET1C, NET1D, NET3A,
NF-YA2, NF-YA3, NF-YA5, NF-YA6, NF-YB10, NF-YB13, NF-YB3, NF-YB6, NF-YB7, NF-YC12, NF-YC3, NF-YC7, NF-YC8, NF-YC9, NFU1, NFU3, NFU4, NGA1, NGA3, NHL2, NHL25, NHL3, NHO1, NHX1, NHX2,
NHX5, NHX6, NHX8, NIK1, NIK2, NIK3, NIMIN-2, NIMIN1, NINJA, NIP2;1, NIP3;1, NIP4;2, NIP5;1, NIP7;1, NIT2, NIT3, NKS1, NLA, NMT1, NOGC1, NOL, NOV, NP1, NP3, NPC3,
NPGR2, NPH3, NPQ7, NPR1, NPY3, NPY5, NRAMP1, NRAMP2, NRAMP3, NRB4, NRP1, NRPA1, NRPA2, NRPB3, NRPB4, NRPB6A, NRPB8A, NRPC2, NRPD1A, NRPD1B, NRPD2B, NRPE5, NRS/ER, NRT1.1, NRT1.5,
NRT1.7, NRT1.9, NRT2.2, NRT2.3, NRT2.4, NRT2.6, NS1, NS2, NSF, NSH5, NSP1, NSP5, NST-K1, NST1, NTL, NTL9, NTMC2T6.1, NTRA, NTRB, NTRC, NTT, NUB1, NUC, NUDT20, NUDT22,
NUDT8, NUDX25, NUP1, NUP155, OASC, OBP2, OBP3, OCT1, OEP80, OFP1, OFP12, OFP13, OFP14, OFP16, OFP17, OFP2, OFP5, OFP6, OFP7, OFP9, OLEO3, OMT1, OPS, OPT3, ORC3,
ORC5, ORP2A, ORP4A, ORP4C, OSB3, OSH1, OTP43, OVA1, OVA9, OWL1, OXP1, OZS1, P1R1, P1R3, p24delta5, P5CS1, P5CS2, PA2, PA200, PAA1, PAD3, PAD4, PAE1, PAE2, PAL3,
PAL4, PAN, PANC, PAO1, PAO5, PAP1, PAP10, PAP14, PAP15, PAP18, PAP2, PAP20, PAP26, PAP28, PAPP2C, PAPS2, PARC6, PARG2, PARP1, PAS1, PAS2, PATL1, PBC2, PBCP, PBE1,
PBL1, PBP1, pBRP2, PC1, PCFS4, PCK1, PCME, PCN, PCR11, PCR2, PDAT, PDCB1, PDCB4, PDE337, PDE340, PDE345, PDF1.2c, PDF1.5, PDF2.1, PDF2.5, PDIL2-2, PDIL2-3, PDIL5-3, PDLP1, PDLP3,
PDLP7, PDV1, PDV2, PECT1, PELPK2, PEN1, PEP, PEPC1, PERK1, PERK12, PERK14, PERK5, PERK8, PEX12, PEX22, PEX3-1, PEX6, PFA-DSP1, PFA-DSP2, PFD3, PFK1, PFK3, PFK5, PFT1, PG1,
PG2, PGA4, PGDH, PGI1, PGK1, PGL1, PGLP2, PGM2, PGP1, PGSIP1, PGSIP3, PGSIP4, PHB, PHB3, PHF1, PHI-1, PHL1, PHO1, PHO1;H1, PHO2, PHOT1, Phox3, Phox4, PHR1, PHS1,
PHS2, PHT1;1, PHT1;2, PHT1;5, PHV, PHYA, PHYB, PHYC, PHYLLO, PI, PI4K GAMMA 7, PID, PID2, PIF3, PIF7, PIL5, PIN1, PIN3, PIN4, PIN6, PIN8, PIP, PIP1;4, PIP1B, PIP1C,
PIP2;5, PIP2;8, PIP3, PIP5K1, PIP5K2, PIP5K3, PIP5K9, PIRL2, PIRL3, PIRL4, PIRL5, PIS1, PIS2, PIT1, PK1B, PK3, PKP-BETA1, PKR2, PKS1, PKT3, PKT4, PLA2-ALPHA, PLAT3, PLDP1, PLDP2,
PLIM2b, PLL1, PLL4, PLP3a, PLP4, PLP6, PLP8, PLR1, PLT1, PMAT1, PMDH1, PME1, PME3, PME38, PMEPCRA, PMEPCRF, PMS1, PMT5, PMT6, PNG1, PnsL3, POK2, POLD4, POLGAMMA1, POLGAMMA2,
Pol{lambda}, POP1, POP2, POR C, PP2-A1, PP2-A10, PP2-A12, PP2-A14, PP2-A2, PP2-B1, PP2-B14, PP2-B4, PP2-B5, PP2-B6, PP2A, PP2C52, PPa1, PPa2, PPa3, PPa5, PPC1, PPC3, PPC4, PPCK1, PPI1,
PPOX, PPX2, PR-1-LIKE, PR5K, PRA1.B2, PRA1.B6, PRA1.G2, PRAF1, PREP1, PREP2, PRF1, PRK2A, PRK4, PRK5, PRK6, PRL1, PRMT1A, PRMT3, PRMT7, PRN, PROPEP1, PROPEP2, PRP1, PRP2, PRP39-2,
PRP4, PRP40A, PRP40B, PRR1, PRR2, PRXCA, PRXCB, PRXQ, PRXR1, PS2, PSAD-1, PSAO, PSBP-1, PSD1, PSD3, PSK1, PSK6, PSL4, PSRP2, PSRP4, PSY1R, PTAC4, PTAC9, PTB3, PTF1,
PTI1-4, PTL, PTM, PTR1, PTR4, PUB12, PUB13, PUB17, PUB18, PUB22, PUB25, PUB29, PUB38, PUB43, PUB8, PUB9, PUM10, PUM11, PUM12, PUM19, PUM4, PUM5, PUM8, PUP19, PUP2,
PUP4, PUP5, PUP6, PUR ALPHA-1, PUR2, PUR5, PUT2, PUX4, PWD, PXMT1, PXY, PYL10, PYL4, PYL6, PYL7, PYR1, PYRD, QQT2, QRT2, QRT3, QUL1, QUL2, QWRF2, QWRF4, QWRF8,
QWRF9, RABA1b, RABA1d, RABA1i, RABA4C, RABA5E, RABG3d, RABH1e, RAC10, RAC2, RAC6, RAD4, RAD50, RAD51B, RAD9, RALFL12, RALFL29, RALFL4, RALFL5, RALFL8, RAN1, RAN4, RANBP1, RanBPM, RANGAP2,
RAP, RAP2.2, RAP2.4, RAT5, RAX2, RBE, RBL, RBL10, RBL14, RBL2, RBL6, RBOH F, RBP1, RBP45A, RBP45B, RBP47A, RBP47B, RBP47C', RCAR1, RCAR3, RCD1, RCE1, RCI2A, RD20, RD21A,
RDM1, REF6, REM22, REV, REV7, RFC1, RFL1, RFR1, RGA1, RGD3, RGF2, RGF3, RGF4, RGL2, RGLG2, RGLG4, RGP2, RGS1, RGTA2, RGXT1, RGXT3, RH1, RH39, RHA1, RHA1A,
RHA1B, RHA2A, RHA2B, RHA3A, RHA3B, RHB1A, RHD1, RHD2, RHD6, RHM1, RHS6, RHS8, RIC2, RIC4, RIC7, RIE1, RIF10, RIN1, RIN2, RIN4, RING, RIP1, RIP2, RIP3, RIP4,
RIP5, RK1, RKL1, RKP, RL2, RL6, RLK4, RLK902, RLP18, RLP19, RLP24, RLP26, RLP29, RLP38, RLP44, RLP46, RLP52, RLP56, RMA2, RMI1, RNR2A, ROC1, ROC5, ROC7, ROD1,
ROP1, ROPGEF14, ROPGEF2, ROPGEF3, ROXY2, RPB5E, RPK1, RPK2, RPL, RPL10B, RPL12-B, RPL15, RPL18AA, RPL34, RPL5B, RPN10, RPN1A, RPN8A, RPS10, rps15ae, RPS17, RPS2, RPS6, RPT2, RR19,
RR2, RR20, RR22, RR23, RR5, RRF, RRP41, RRS1, RRTF1, RS2Z33, RS41, RSH1, RSH2, RSL1, RSL4, RSW3, RSZ22, RTFL10, RTFL15, RTFL18, RTFL2, RTFL8, RTL3, RTNLB3, RUL1,
RUP1, RUP2, RUS4, RUS6, RUXF, RVE2, RWA1, RXF12, RXF26, SAB, SAC51, SADHU1-2, SADHU2-1, SADHU5-2, SAG101, SAG20, SAHH2, SAMC1, SAP, SAP130a, SAPX, SAR1B, SARK, SAUR36, SAUR9,
SAY1, SBE2.1, SBH1, SBT4.12, SBT5.4, SC3, SCAB1, SCC3, SCL1, SCL13, SCL14, SCL3, SCL33, SCO2, scpl10, SCPL13, scpl14, SCPL19, scpl22, scpl28, scpl31, SCPL32, scpl33, SCPL34, scpl44,
SCPL45, scpl46, SCPL49, SCPL51, SCR, SCRL16, SCRL20, SCRL23, SCRL26, SCRM2, SDD1, SDE3, SDE5, SDG16, SDG25, SDG29, SDG37, SDG38, SDH4, SDH8, SDN1, SDR1, SDR2, SDR5, SDT,
SEC1A, SEC61 BETA, SEC8, SEH, SEP1, SEP4, SERAT2;1, SERAT2;2, SERAT3;2, SERK4, SERK5, SETH5, SETH6, SFC, SFH3, SFP1, SFP2, SFR2, SGB1, SGR4, SGR5, SGR9, SGT1A, SGT1B, SHA,
SHB, SHH2, SHI, SHM3, SHM4, SHM7, SHN1, SHOC1, SHOT1, SHP1, SHP2, SHS1, SHV2, SHV3, SHW1, SIAR1, SIB1, SIG2, SIM, SIP1, SIP1;2, SIP1A, SIP2;1, SIP3, SIP4,
SIS, SK 11, SK11, SK19, SK20, SK21, SK32, SK4, SK9, SKIP2, SKIP5, SKIP6, SKOR, SKS1, sks12, sks17, sks18, sks4, sks5, SKS6, SLAH1, SLAH2, SLAH4, SLD1, SLK2,
SLK3, SMAP2, SMC6A, SMG7, SMO2-1, SMZ, SNAP29, SNAP30, SNAP33, SNC4, SNF7.2, SNRK2.10, SNRK2.2, SNZ, SOB3, SOG1, SOL1, SON1, SOS2, SOS3, SOS4, SOT7, SP1L1, SP1L2, SP1L4,
SP1L5, SPC98, SPDS1, SPDS2, SPDS3, SPH1, SPI, SPIK, SPK1, SPL, SPL10, SPL12, SPL14, SPL15, SPL4, SPL5, SPL7, SPP, SPP2, SPPL2, SPS1F, SPS2F, SPT, SPX2, SQE2,
SQE3, SQE6, SQP2, SQS2, SR1, SRC2, SRF1, SRF2, SRF5, SRF7, SRF8, SRFR1, SRO2, SRO3, SRP2, SRS3, SRS6, SRT1, SS1, SS3, SS4, SSL1, SSL3, ST4A, ST4C,
STH, STK, STM, STN1, STOP1, STP1, STP2, STP4, STP6, STT3A, STY2, STY46, STZ, SUA, SUB, SUC1, SUC2, SUC5, SUE4, SUF4, SULTR1;1, SULTR1;2, SULTR2;1, SULTR3;1, SULTR3;4,
SULTR4;1, SUP, SUR1, SUS1, SUS3, SUS4, SUS6, SUT2, SUT4, SUVH1, SUVH4, SUVH6, SUVH7, SUVR5, SVL1, SVL3, SVR7, SWEET1, SWEET11, SWEET12, SWEET13, SWEET14, SWEET17, SWEET3, SWEET4,
SWEET7, SWEET8, SWEET9, SWEETIE, SWI2, SYN2, SYP112, SYP124, SYP131, SYP23, SYP31, SYP42, SYP72, SYP81, SYTB, SYTD, TAA1, TADA, TAF2, TAF6B, TAFII15, TAP38, TAS1C, TAS3b, TBL1,
TBL14, TBL2, TBL26, TBL28, TBL32, TBL34, TBL35, TBL36, TBL39, TBL41, TBL43, TBL8, TBL9, TBP1, TBP2, TCH2, TCL2, TCP1, TCP11, TCP20, TCP24, TCP3, TCP4, TCP5, TCX2,
TDR1, TEJ, TEL2, TEM1, TES, TET14, TET15, TET5, TET7, TET8, TFIIB, TFL2, TGA1, TGA3, TGA6, TGA9, TGG2, TGH, TH1, TH7, THA1, THO1, THO5, THO7, THX,
THY-1, TIC, TIC110, Tic20-I, Tic20-V, TIC21, Tic32-IVa, Tic62, TIF3B1, TIFY8, TIL1, TIM, TIM10, TIM50, TIM8, TIM9, TIN1, TINY2, TIP1;3, TIP2, TIP5;1, TIR1, TKI1, TKPR2, TLP-3,
TLP1, TLP10, TLP11, TLP3, TLP5, TLP7, TLP9, TMK1, TMKL1, TMN1, TMN6, TMT1, TMT2, tny, TOC120, TOC132, TOC159, TOC64-V, TOC75-IV, Toc90, TOE2, TOE3, TOM20-3, TOM3, TOP1BETA,
TOPP4, TOR, TOR1, TPC1, TPD1, TPK1, TPL, TPPD, TPPE, TPPF, TPPG, TPPI, TPPJ, TPR1, TPR12, TPR14, TPR16, TPR2, TPR7, TPR9, TPS04, TPS1, TPS10, TPS11, TPS12,
TPS13, TPS2, TPS5, TPS7, TPS8, TPS9, TPX2, TRA2, TRE1, TRH1, TRM11, TRM13, TRM14, TRM19, TRM20, TRM21, TRM22, TRM23, TRM24, TRM25, TRM27, TRM28, TRM31, TRM4, TRM5,
TRM8, TRM9, TRN2, TRO, TROL, TRP1, TRY, TSD2, TSF, TT12, TT16, TT7, TT8, TTA1, TTG2, TTL, TTL1, TTL2, TTL4, TTN1, TTN5, TTN8, TUB2, Tudor2, TWD1,
U1A, U2.4, U2.6, U2A', U3B, U6acat, UAP56a, UBA 2, UBC14, UBC17, UBC20, UBC22, UBC23, UBC29, UBC30, UBC36, UBC5, UBC6, UBL5, UBP1, UBP11, UBP13, UBP14, UBP17, UBP18,
UBP1B, UBP22, UBP26, UBP5, UBP8, UBQ10, UBQ12, UBQ4, UBQ7, UBQ8, UBQ9, UCC2, UCN, UCNL, UCP2, UCP5, UFO, UGE1, UGE2, UGE3, UGE5, UGLYAH, UGP3, UGT71B5, UGT71C3,
UGT72E2, UGT73B1, UGT73B3, UGT73D1, UGT74D1, UGT75B1, UGT76C2, UGT76E1, UGT84A3, UGT85A1, UGT85A7, UGT89B1, UKL2, UKL3, ULP1B, UMAMIT11, UMAMIT14, UMAMIT15, UMAMIT16-psi, UMAMIT20, UMAMIT21, UMAMIT23, UMAMIT24, UMAMIT25, UMAMIT26,
UMAMIT29, UMAMIT30, UMAMIT31, UMAMIT32, UMAMIT34, UMAMIT35, UMAMIT42, UMAMIT45, UNE1, UNE12, UNE2, UNE4, UPL1, UPL4, UPL6, UPL7, URH1, UTR2, UTR6, UVH6, UVR3, UVR8, VAD1, VAL3, VAM3,
VAMP711, VAMP713, VAMP725, VAMP727, VAP27-1, VATG3, VCL1, VDAC4, VEL1, VEL2, VHA-A1, VHA-A2, VIIIA, VIM1, VIM5, VIN3, VIP1, VIP4, VIP5, VIT1, VLN1, VLN2, VLN4, VLN5, VPS11,
VPS20.2, VPS24.2, VPS26B, VPS28-1, VPS35C, VPS41, VPS54, VPS60.1, VSR6, VSR7, VTE5, WAK1, WAK3, WAT1, WAVE2, WAVH1, WDR55, WES1, WHY1, WIH1, WIP1, WIP3, WIP4, WIP5, WLIM2a,
WLIM2b, WNK1, WNK2, WNK5, WOL, WOX1, WOX11, WOX12, WOX13, WOX14, WOX2, WOX4, WOX5, WOX8, WPP1, WPP2, WPP3, WR3, WRI4, WRKY14, WRKY15, WRKY17, WRKY18, WRKY20, WRKY23,
WRKY25, WRKY27, WRKY28, WRKY29, WRKY32, WRKY35, WRKY36, WRKY4, WRKY41, WRKY47, WRKY48, WRKY49, WRKY54, WRKY55, WRKY57, WRKY59, WRKY62, WRKY64, WRKY65, WRKY66, WRKY69, WRKY7, WRKY70, WRKY75, WRKY8,
WRNEXO, WRR4, WUS, XBAT31, XBCP3, XCP1, XCP2, XCT, XGD1, XIC, XIF, XIG, XIH, XIK, XIP1, XK-1, XLG2, XPB1, XPO1B, XRCC2, XRN3, XRN4, XTH10, XTH11, XTH14,
XTH15, XTH16, XTH26, XTH28, XTH29, XTH30, XTH31, XTH32, XTH7, XTH8, XTH9, XYL1, XYL4, XYP2, YAB2, YAB3, YAK1, YSL3, YSL5, YSL8, YUC1, YUC2, YUC3, YUC4, YUC5,
YUC8, YUC9, YY1, ZAC, ZAT11, ZAT6, ZCF125, ZCF37, ZF14, ZF2, ZFP1, ZFP3, ZFP4, ZFP8, ZFWD1, ZIFL2, ZIGA4, ZIP1, ZIP5, ZIP6, ZPR2, ZPR3, ZPR4

Transcription factor: DOF1 (AT1G51700)
